# uroporphyrinogen decarboxylase activity

Organism: Saccharomyces cerevisiae S288C
Source: Gene Ontology annotations
Aspect: molecular function
Evidence codes: IBA biological aspect of ancestor; IDA direct assay; IEA electronic annotation; IMP mutant phenotype; RCA reviewed computational analysis

Catalysis of the reaction: uroporphyrinogen-III = coproporphyrinogen + 4 CO2.

Genes annotated directly (1):
- HEM12 (uroporphyrinogen decarboxylase HEM12): enables, IDA PMID:2180703; IMP PMID:7035824; IEA; IBA; 2 more

Identifier: GO:0004853
Parent terms: is a carboxy-lyase activity
